lysophosphatidic acid receptor activity
Xenopus laevis, Gene Ontology annotations

Combining with the phospholipid derivative lysophosphatidic acid, and transmitting the signal across the membrane by activating an associated G-protein.

Identifier: GO:0070915
Synonyms: LPA receptor activity
Parent terms: is a bioactive lipid receptor activity
Aspect: molecular function
Evidence codes: IEA electronic annotation; ISS sequence or structural similarity

Genes annotated directly (2):
- lpar1.L (lysophosphatidic acid receptor 1 L homeolog): enables, IEA; ISS
- lpar1.S (lysophosphatidic acid receptor 1 S homeolog): enables, IEA; ISS

Genes annotated directly: enables, IEA (4):
- lpar2.L (lysophosphatidic acid receptor 2 L homeolog)
- lpar2.S (lysophosphatidic acid receptor 2 S homeolog)
- lpar3.L (lysophosphatidic acid receptor 3 L homeolog)
- lpar3.S (lysophosphatidic acid receptor 3 S homeolog)
